Organism: Aspergillus nidulans FGSC A4
Source: Gene Ontology annotations
Aspect: molecular function
Evidence codes: IBA biological aspect of ancestor; IDA direct assay; IEA electronic annotation; ISS sequence or structural similarity

Genes annotated directly (8):
- ANIA_01237 (recombinase RAD51): enables, IBA; IEA
- ANIA_01729 (protein prnA): enables, IDA PMID:14871945
- ANIA_03451 (condensin subunit YCS4): contributes to, IEA
- ANIA_04265 (condensin subunit BRN1): contributes to, IEA
- ANIA_04900 (protein meaB): enables, IDA PMID:17854403
- ANIA_05337 (uncharacterized protein): enables, IBA; IEA
- ANIA_09092 (uncharacterized protein): enables, IBA; ISS
- csn12 (protein csn12): enables, IBA; IEA

Genes annotated directly: contributes to, IBA (5):
ANIA_01479 ANIA_01708 ANIA_10621 ku70 ku80

Genes annotated directly: enables, IEA (9):
ANIA_07015, ANIA_02526, ANIA_03619, ANIA_01962, ANIA_07661, ANIA_04959, acoA, ANIA_01843, MAT2

Genes annotated directly: enables, IBA (10):
- ANIA_10145 (putative DNA repair protein (Rad57))
- clrD (protein clrD)
- ANIA_00219 (SET domain-containing protein)
- ANIA_03446 (putative TBP interacting domain protein)
- ANIA_05903 (tyrosyl-DNA phosphodiesterase 1)
- sudA
- ANIA_02188 (Stk19 family serine/threonine-protein kinase)
- ANIA_06583 (uncharacterized protein)
- ANIA_09360 (putative C2H2 finger domain protein (Kin17))
- hhoA

Further genes annotated to more specific terms (222):
apdR, ANIA_01924, ANIA_02491, ANIA_04720, ace2, ANIA_07723, ANIA_06733, ANIA_02718, ANIA_04878, ANIA_05218, mac1, ANIA_03549, ANIA_04527, ANIA_06316, ANIA_08753, ANIA_02270, nsdD, ANIA_09293, areA, ANIA_01207, ANIA_01254, ANIA_06759, abaA, ANIA_04744, ANIA_02652,
ANIA_08431, ANIA_10755, ANIA_10262, ANIA_06706, ANIA_00872, ANIA_06503, ANIA_05966, ANIA_03693, ANIA_05390, ANIA_03217, ANIA_01829, ANIA_10059, ANIA_09328, ANIA_05431, ANIA_09395, ANIA_07596, nctB, ANIA_08088, ANIA_11793, lreB, ANIA_09141, ANIA_01564, ANIA_05259, basR, ANIA_00556,
ANIA_01518, ANIA_11212, ANIA_06446, sreA, nctA, ANIA_07609, ANIA_04785, ANIA_01114, flbD, ANIA_02847, ANIA_08735, rsmA, ANIA_04365, ANIA_06998, ANIA_08663, hapX, ANIA_00680, ANIA_08357, ANIA_08858, ANIA_00604, ANIA_01812, rlmA, ANIA_08111, ANIA_07118, ANIA_03868,
ANIA_02933, ANIA_10072, ANIA_05659, ANIA_04521, ANIA_00202, acuM, ANIA_05870, ANIA_09538, ANIA_05003, ANIA_08643, cpcA, ANIA_08129, ANIA_00802, ANIA_03154, ANIA_06070, ANIA_06295, ANIA_03667, ANIA_00333, ANIA_01641, ANIA_02139, ANIA_04949, ANIA_05775, ANIA_06684, ANIA_03502, kapC,
atfB, ANIA_03075, ANIA_08271, ANIA_05691, ANIA_05892, ANIA_02905, ANIA_02956, ANIA_00153, ANIA_06430, hapE, ANIA_10132, ANIA_09047, ANIA_06837, ANIA_08772, ANIA_04013, ANIA_01265, ANIA_04797, ANIA_01842, spt4, ANIA_01494, ANIA_03761, ANIA_07332, ANIA_07190, ANIA_05583, ANIA_05405,
ANIA_08391, znfA, ANIA_03300, ANIA_06396, hsp60, ANIA_00228, ANIA_05676, ANIA_01649, brlA, ANIA_00126, srrA, ANIA_03944, ANIA_01997, ANIA_00816, ANIA_03269, ANIA_04618, ANIA_06575, ANIA_10543, ANIA_09147, ANIA_03637, ANIA_04486, ANIA_05279, ANIA_03050, ANIA_02553, ANIA_05412,
ANIA_04861, msh3, ANIA_07170, ANIA_08778, ANIA_01820, ANIA_10679, ANIA_03116, htz1, toa2, ANIA_04361, ANIA_06392, ANIA_02009, ANIA_02296, sebA, hxnR, crzA, flbB, ANIA_00486, ANIA_10334, ANIA_05420, ANIA_02957, ANIA_01028, ANIA_05118, ANIA_01298, ANIA_10501,
napA, ANIA_07580, sld2, ANIA_04343, ANIA_08916, ANIA_00885, ANIA_05924, clf1, ANIA_00360, ANIA_08938, ANIA_07994, ANIA_06715, ANIA_02020, ANIA_08035, ANIA_06832, ANIA_11003, ANIA_05115, ANIA_06790, ANIA_04263, ANIA_08469, skpA, ANIA_05992, ANIA_03369, asqA, amdX,
ANIA_05070, ANIA_02278, ANIA_06221, ace1, atfA, ANIA_09399, ANIA_10497, ANIA_05921, ANIA_10300, ANIA_02854, ANIA_03533, ANIA_00825, ANIA_01599, ANIA_11112, creA, ANIA_08377, ANIA_11118, ANIA_05476, ANIA_02811, ANIA_08092, abp2, acuK

GO term: double-stranded DNA binding
Binding to double-stranded DNA.
Identifier: GO:0003690
Synonyms: dsDNA binding
Parent terms: is a DNA binding
Child terms with annotated genes: double-stranded telomeric DNA binding (4); mismatched DNA binding (9); sequence-specific double-stranded DNA binding (218)
